positive regulation of amine transport
Homo sapiens, Harmonizome dataset GO Biological Process Annotations

Any process that activates, maintains or increases the frequency, rate or extent of the directed movement of amines into, out of or within a cell, or between cells, by means of some agent such as a transporter or pore. (Gene Ontology, GO_0051954)

Link: http://amigo.geneontology.org/amigo/term/GO:0051954
Set type: biological process
Association: gene-biological process associations from curated gene annotations
Measurement: association by literature curation

Genes (24):
CARTPT HTR6 PINK1 GDNF SLC6A1 DRD2 DPYSL2 AVPR1A P2RX7 NPY2R ASPNAT RAB3B GRK2 DRD4 CLTRN CXCL12 GRIK1 CHRNB2 OXT OXTR AVP TACR2 TRH RAB3GAP1
